GO term: regulatory ncRNA-mediated gene silencing
Species: Saccharomyces cerevisiae S288C
Database: Gene Ontology annotations
Description: A process in which an regulatory non-coding RNA molecule reduces expression of target genes. This can occur pre-transcriptionally by assembly of heterochromatin and prevention of transcription or co- or post-transcriptionally by targeting RNAs for degradation or by interfering with splicing or translation. This process starts once the inhibitory RNA molecule has been transcribed, and includes processing of the RNA such as cleavage, modifications, transport from the nucleus to the cytoplasm, loading onto the RISC complex, and the effect on transcription or translation.
Identifier: GO:0031047
Synonyms: RNA-dependent gene silencing
Parent terms: is a negative regulation of gene expression
Child terms with annotated genes: regulatory ncRNA processing (4)
Aspect: biological process
Evidence codes: IMP mutant phenotype

Genes annotated directly (3):
- HDA3 (Hda3p): involved in, IMP PMID:18022365
- HDA2 (Hda2p): involved in, IMP PMID:18022365
- SIR2 (NAD-dependent histone deacetylase SIR2): involved in, IMP PMID:9009207

Further genes annotated to more specific terms (4):
CBC2, DIS3, REX3, STO1
